# WAY-234988

Organism: Homo sapiens
Source: Probes & Drugs

Targets (5):
- ALDH1A1 (aldehyde dehydrogenase 1 family member A1): biochemical pActivity 4.4
- HPGD (15-hydroxyprostaglandin dehydrogenase): biochemical pActivity 4.55
- KDM4E (lysine demethylase 4E): biochemical pActivity 4.5
- MAPT (microtubule associated protein tau): biochemical pActivity 4.8
- RORC (RAR related orphan receptor C): biochemical pActivity 4.45
